Organism: Drosophila melanogaster
Source: Alliance of Genome Resources disease annotations
Evidence codes: IEA electronic annotation

Associated genes (1):
- CG6415 (uncharacterized protein): implicated via orthology, IEA based on AMT (Hsa)

Disease: glycine encephalopathy 2
A glycine encephalopathy that has material basis in homozygous or compound heterozygous mutation in the AMT gene, which encodes a member of the glycine cleavage system (protein T), on chromosome 3p21.
Identifier: DOID:0061001
Synonyms: GCE2
Parent terms: is a glycine encephalopathy
